Organism: Homo sapiens
Source: Enrichr library Virus-Host PPI P-HIPSTer 2020
Set type: human proteins that interact, or are predicted to interact, with a virus or viral protein
Resource: http://phipster.org/

Genes (250):
ABL1, ABL2, ACVR1, ACVR1C, ACVRL1, AKT1, ALK, APP, ARAF, ATM, AXL, BARD1, BMX, BRAF, BRCA1, BTK, CAB39, CAB39L, CAMK1, CAMK2A, CAMK2B, CAMKV, CCNA1, CCNA2, CCNB1,
CCND1, CCND3, CCNE1, CCNG1, CCNI2, CCNP, CCNT1, CD8A, CDC42BPG, CDK1, CDK11A, CDK11B, CDK2, CDK4, CDK5, CDK5R1, CDK5R2, CDK6, CDK8, CDK9, CDKL1, CDKL3, CDKL5, CDKN2A, CHEK1,
CHUK, CSK, CSNK1A1, CSNK1D, CSNK1E, CSNK1G1, CSNK1G2, CSNK2A1, CSNK2A2, DAPK1, DAPK2, DAPK3, DCLK1, DDR2, DYRK1A, DYRK1B, EGFR, ELAVL1, EP300, EPHA1, EPHA10, EPHA2, EPHA3, EPHA6, EPHA7,
EPHA8, EPHB2, EPS15, ESR1, EZR, FER, FES, FGFR2, FGFR3, FGFR4, FN1, FRK, FYN, GIT2, GRB2, GRK1, GRK2, GRK5, GSK3A, GSK3B, GUCY2D, GUCY2F, HGS, HSP90AA1, IGF1R,
ILK, INSR, IRAK1, IRAK2, IRAK3, IRAK4, ITK, JAK1, JAK2, JAK3, KALRN, KDR, LATS1, LATS2, LMTK3, LRRK1, LYN, MAK, MAP2K4, MAP3K1, MAP3K13, MAP3K3, MAPK1, MAPK14, MAPK3,
MAPK4, MAPK6, MAPKAPK2, MARK2, MAST2, MAST3, MAST4, MATK, MELK, MINK1, MOS, MUSK, MYH9, NEK10, NEK3, NEK5, NFKB1, NFKB2, NIM1K, NOTCH1, NPM1, NTRK1, NUAK1, NUAK2, NUCLEOLIN,
OXSR1, PAICS, PAK1, PAK2, PASK, PDGFRB, PDPK1, PDPK2P, PFAS, PHKG2, PIM1, PIM2, PKM, PKN3, PLK1, PLK4, PLS3, PNCK, PPP1R12A, PRKAA1, PRKACA, PRKACB, PRKAR1B, PRKAR2A, PRKCA,
PRKCB, PRKCD, PRKCE, PRKCG, PRKCI, PRKY, PSKH1, PSMD4, PTK2, PTK2B, PTK7, PTPN1, RAD23B, RAF1, RB1, RBL1, RBL2, RET, RIPK2, ROCK2, ROS1, RPS6KA1, RPS6KC1, RPS6KL1, RYK,
SBK3, SCYL2, SFN, SIK2, SQSTM1, SRC, STAT1, STAT3, STK17A, STK25, STK3, STK32A, STK32B, STK32C, STK33, STK36, STK4, STK40, STRADA, STYK1, SUMO2, SYK, TARS1, TBCK, TEC,
TESK1, TESK2, TEX14, TGFBR1, TIE1, TNK2, TP53, TRIB1, TRIM28, TSSK2, TSSK4, TTBK1, TYK2, UBC, UBD, UIMC1, ULK1, VCAM1, VCP, YWHAB, YWHAE, YWHAG, YWHAH, YWHAQ, YWHAZ

Gene set: Monkeypox virus Zaire-96-I-16 Ser/Thr kinase (gene: C16L)
